Organism: Danio rerio
Source: Alliance of Genome Resources curated wild-type expression
Aspect: zebrafish anatomy

Genes expressed here (24):
- ca16b (carbonic anhydrase XVI b): (Pharyngula:Prim-5, RNA in situ); (Segmentation:20-25 somites, RNA in situ)
- col2a1a (collagen, type II, alpha 1a): (Segmentation:14-19 somites, RNA in situ) PMID:9242415
- dnaaf11 (dynein axonemal assembly factor 11): (Pharyngula:Prim-5, immunohistochemistry) PMID:18539122; (Pharyngula:Prim-5, RNA in situ) PMID:18539122
- eaf1 (ELL associated factor 1): (Pharyngula:Prim-5, RNA in situ) PMID:19380582
- eaf2 (ELL associated factor 2): (Pharyngula:Prim-5, RNA in situ) PMID:19380582
- en2a (engrailed homeobox 2a): (Pharyngula:Prim-5, RNA in situ) PMID:9671579
- en2b (engrailed homeobox 2b): (Segmentation:26+ somites, RNA in situ) PMID:9671579
- foxa (forkhead box A sequence): (Pharyngula:Prim-5, RNA in situ) PMID:15617692; (Segmentation:20-25 somites, RNA in situ) PMID:15617692
- foxa2 (forkhead box A2): (Pharyngula:Prim-5, RNA in situ) PMID:15617692
- frzb (frizzled related protein): (Segmentation:14-19 somites, RNA in situ) PMID:16504595
- gli1 (GLI family zinc finger 1): (Segmentation:20-25 somites, RNA in situ) PMID:15617692; (Pharyngula:Prim-5, RNA in situ) PMID:15617692
- igf2b (insulin like growth factor 2b): (Segmentation:14-19 somites, RNA in situ) PMID:19443571
- igfbp7 (insulin like growth factor binding protein 7): (Pharyngula:Prim-5, RNA in situ) PMID:19542015; (Segmentation:26+ somites, RNA in situ) PMID:19542015; 1 more
- lamb1a (laminin subunit beta 1a): (Segmentation:26+ somites, RNA in situ); (Pharyngula:Prim-5, RNA in situ); 1 more
- ly97.3 (lymphocyte antigen 97, tandem duplicate 3): (Pharyngula:Prim-5, RNA in situ) PMID:30149151
- neurod4 (neuronal differentiation 4): (Pharyngula:Prim-5, RNA in situ)
- ntn1b (netrin 1b): (Pharyngula:Prim-5, RNA in situ) PMID:9152007; (Pharyngula:Prim-5, RNA in situ) PMID:15973704
- pcdh19 (protocadherin 19): (Segmentation:14-19 somites, RNA in situ) PMID:19757381
- pdgfrb (platelet-derived growth factor receptor, beta polypeptide): (Segmentation:20-25 somites, RNA in situ) PMID:20593033; (Pharyngula:Prim-5, RNA in situ) PMID:20593033
- sb:cb166 (sb:cb166): (Segmentation:26+ somites, RNA in situ); (Segmentation:20-25 somites, RNA in situ); 1 more
- sb:cb176 (sb:cb176): (Segmentation:20-25 somites, RNA in situ); (Segmentation:26+ somites, RNA in situ); 1 more
- scube1 (signal peptide, CUB domain, EGF-like 1): (Segmentation:26+ somites, RNA in situ) PMID:22609552
- shha (sonic hedgehog signaling molecule a): (Pharyngula:Prim-5, RNA in situ) PMID:16696945; (Pharyngula:Prim-5, RNA in situ) PMID:15618520; 1 more
- wnt4b (wingless-type MMTV integration site family, member 4b): (Segmentation:14-19 somites, RNA in situ) PMID:10704875

Structure: floor plate neural tube
Floor plate that is part of the neural tube.
Identifier: ZFA:0001434
Parent terms: is a anatomical entity; is a multi-tissue structure; part of floor plate; part of neural tube
